PMC8990217-mmc10.xlsx-DUX4 BioID-PreyGene DUX4
Homo sapiens, Enrichr library Rummagene transcription factors

Study: PMC8990217
Set type: gene sets mined from supplementary tables of open-access papers
Resource: https://rummagene.com/

Genes (88):
RBM33, ANLN, MED4, FOXC1, VPS72, SENP6, KDM6A, MED17, BCL7A, PTOV1, KMT2D, ESS2, NXF1, NCOA1, FUS, EP300, TRIM24, SLU7, FBRS, WDR36, ZMIZ1, KIF23, NFIB, RBM12, SRCAP,
FOXK1, CHD7, DDX17, EHMT2, PPIL3, DPF1, TLE1, CPSF7, CDK1, RBM14-RBM4, GATD1, NR2C1, MEF2D, CTBP2, ELF1, KDM3A, MED12, KIFC1, NCOA2, ELF2, SATB2, NCOR1, ZFR, TLE3, MATR3,
RBBP6, HAT1, MED15, EP400, MED20, LIN9, NCOA3, CTBP1, MED28, CDK2, PHF12, EMSY, SOX9, CHD8, PBRM1, ZMAT2, TPX2, MED27, TFE3, LIN54, PCGF5, PRR12, YAP1, RYBP, MED14,
SATB1, MED6, CIC, CUX1, BCL7C, NFIA, MED8, CCAR1, RBM22, RNF8, RBM14, FUBP1, NOSIP
